Organism: Danio rerio
Source: Gene Ontology annotations
Aspect: molecular function
Evidence codes: IBA biological aspect of ancestor; IDA direct assay

Genes annotated directly (2):
- pitpnab (phosphatidylinositol transfer protein, alpha b): enables, IBA
- pitpnb (phosphatidylinositol transfer protein, beta): enables, IDA PMID:20545905; IBA

Further genes annotated to more specific terms (6):
- abca1a (ATP binding cassette subfamily A member 1a)
- abca1b (ATP binding cassette subfamily A member 1b)
- abca7 (ATP binding cassette subfamily A member 7)
- atp8b2 (ATPase phospholipid transporting 8B2)
- atp8b5a (ATPase phospholipid transporting 8B5a)
- atp8b5b (ATPase phospholipid transporting 8B5b)

GO term: phosphatidylcholine intramembrane carrier activity
Enables the transport of phosphatidylcholine from a region of a membrane to a different region on the same membrane.
Identifier: GO:0008525
Parent terms: is a intramembrane lipid carrier activity
Child terms with annotated genes: phosphatidylcholine floppase activity (3); phosphatidylcholine flippase activity (3)
